Gene set: 14871973-Table2
Species: Homo sapiens
Database: Harmonizome dataset GeneSigDB Published Gene Signatures
Study: PMID:14871973
Link: http://genesigdb.org/genesigdb/signaturedetail.jsp?signatureId=14871973-Table2
Set type: PubMedID
Association: gene-PubMedID associations by PubMedID of publication reporting gene signature
Measurement: association by data aggregation

Genes (59):
- LBR (lamin B receptor)
- LYPLA1 (lysophospholipase 1)
- EDN2 (endothelin 2)
- FDPS (farnesyl diphosphate synthase)
- TSN (translin)
- RPA1 (replication protein A1)
- ST13 (ST13 Hsp70 interacting protein)
- GGA3 (golgi associated, gamma adaptin ear containing, ARF binding protein 3)
- CDK7 (cyclin dependent kinase 7)
- ATP5MC1 (ATP synthase membrane subunit c locus 1)
- ATP5PB (ATP synthase peripheral stalk-membrane subunit b)
- TOP2A (DNA topoisomerase II alpha)
- EPB41L2 (erythrocyte membrane protein band 4.1 like 2)
- DDX18 (DEAD-box helicase 18)
- CKS2 (CDC28 protein kinase regulatory subunit 2)
- MRPS27 (mitochondrial ribosomal protein S27)
- MAD2L1 (mitotic arrest deficient 2 like 1)
- CETN3 (centrin 3)
- SERPINB1 (serpin family B member 1)
- ADNP (activity dependent neuroprotector homeobox)
- SLITRK2 (SLIT and NTRK like family member 2)
- ATP5ME (ATP synthase membrane subunit e)
- HINT1 (histidine triad nucleotide binding protein 1)
- SNRPD1 (small nuclear ribonucleoprotein D1 polypeptide)
- RBX1 (ring-box 1)
- PPIH (peptidylprolyl isomerase H)
- LGALS8 (galectin 8)
- NUTF2 (nuclear transport factor 2)
- YES1 (YES proto-oncogene 1, Src family tyrosine kinase)
- GNG10 (G protein subunit gamma 10)
- BABAM2 (BRISC and BRCA1 A complex member 2)
- ACP1 (acid phosphatase 1)
- CAMK1 (calcium/calmodulin dependent protein kinase I)
- XPO1 (exportin 1)
- HOOK2 (hook microtubule tethering protein 2)
- COPS3 (COP9 signalosome subunit 3)
- EREG (epiregulin)
- ATR (ATR checkpoint kinase)
- ASPA (aspartoacylase)
- MRPL3 (mitochondrial ribosomal protein L3)
- EIF4G3 (eukaryotic translation initiation factor 4 gamma 3)
- RAD23B (RAD23 nucleotide excision repair protein B)
- CDKN1B (cyclin dependent kinase inhibitor 1B)
- EIF4E (eukaryotic translation initiation factor 4E)
- SOD1 (superoxide dismutase 1)
- ATP5MC3 (ATP synthase membrane subunit c locus 3)
- HMGN3 (high mobility group nucleosomal binding domain 3)
- MAPK14 (mitogen-activated protein kinase 14)
- GTF2A2 (general transcription factor IIA subunit 2)
- PRKDC (protein kinase, DNA-activated, catalytic subunit)
- RAD51 (RAD51 recombinase)
- MRPL19 (mitochondrial ribosomal protein L19)
- NDUFB5 (NADH:ubiquinone oxidoreductase subunit B5)
- HDAC1 (histone deacetylase 1)
- SNRPD2 (small nuclear ribonucleoprotein D2 polypeptide)
- PCMT1 (protein-L-isoaspartate (D-aspartate) O-methyltransferase)
- CSNK2B (casein kinase 2 beta)
- COPS5 (COP9 signalosome subunit 5)
- ATP5PF (ATP synthase peripheral stalk subunit F6)
